Transcription factor: SMC3 (structural maintenance of chromosomes 3) (part 4 of 4)
Species: Homo sapiens
Database: TFLink, small- and large-scale evidence

Targets, continued:
ZNF324 P3R3URF-PIK3R3 OR5C1 ERC2 WDR4 NCF2 ABL2 NECTIN2 SMYD3 CDC73 LBX1 NDUFAF2 FAM111A KCNQ4 COX14 TLCD4-RWDD3 ZBTB11 LINC02881 TOM1L2 PTTG1IP E2F7 STK35 HMMR GGA1 TRPC5
CASP3 YBX1 MEF2A MED12 CD36 TMEM179B IL18R1 ZNF211 FCER2 CHPF ZBTB21 DECR2 PLXNA4 BORCS5 CSRNP1 F2RL2 TIMP1 POU3F1 CBR3 TMEM165 TMEM209 FASTKD2 DNAJC8 USP22 EPB41
PPM1D TEX48 RIMBP2 CDC25C CA6 GNG4 SLC75A1 ADCY2 GPR153 IL5RA CHP1 UBTF AP2M1 LOC102723971 SZT2 PAIP2 AIRIM KANK2 STXBP4 CUTC LGR6 INTS6 TRMT5 CSNK1G2 GINS2
LARGE1 SLIT2 ZNF829 FAM3A GID4 XRCC6 CKLF NRN1 TOM1 SMIM14 AFF4 RBIS C8orf74 APOL3 ICAM4 ATP6V1D SAMD11 NDUFV1 ZBTB25 GSDMC CCNI2 NEUROG2 CIMIP1 CYP1B1 FBXL12
RNF208 SLC2A4 PADI1 TSPAN12 CLDN14 AXL DPYS TIMM44 SEPHS2 MFSD1 ENHO PGLS MGST2 ST3GAL1 IFT140 ARSI CTNS ZC3HC1 ADGRA1 CEP152 EYA4 SPANXB1 ICE1 PXMP4 CACNB4
BICC1 OR4E2 SCUBE1 ZNF600 FAM161A PSMA3 AKAP8 TMCO4 ARHGEF19 HOXC9 IGFL2 TNN PRSS38 CABYR COPS5 COQ10A SEC14L4 TIGD2 ZNF692 PMPCB MYL6 TAFA4 SOAT1 CCDC124 SLC25A1
METTL13 HMG20A MID1 CTDP1 PXDC1 PLEKHM1 P2RY14 NR0B1 TOR2A EXT1 LEF1 SPIN4 HID1 YIF1B DNMT3B ATP2B1 PECR MLH1 TCTN3 SPAG5 OLFM1 MAK16 PILRB SGCB PAPOLB
NUDT4 WDR70 DSCR8 GPR17 NANOGP8 BLOC1S5 TVP23B ANXA1 HGSNAT SRD5A2 SIPA1L3 HOXD13 CFAP74 IL15 TBL1X CFAP97D2 ARAP1 IFT46 CRNKL1 KCNH4 DISP2 GAPT ADGRA2 KATNAL1 DACT1
MED31 BLOC1S4 FDXACB1 CINP MIPOL1 ILF3 LINS1 SLC19A1 PLA2G2A G6PC3 NDUFA5 DTWD1 SLC27A5 CLINT1 MRPS27 C4orf54 MAPK14 NF1 CYP4A11 EEF1E1 FBXO11 RAB28 UCN PCBP4 KDM4A
SNRPA MTG2 ZNF793 SYNGAP1 DDX54 TGFBRAP1 PIEZO1 TIMM10 TBR1 GIGYF1 DNAJA3 LY6E ASMTL MAGEC3 DNAJC6 PCK2 MMP2 ADORA1 KCTD13 RBAK-RBAKDN TEX52 NDUFAF1 HK3 PRPF19 IRF2BP2
MVP ACKR5 ADIPOR2 GNA15 FIG4 RUVBL1 ARL4C ZIC3 MLC1 TSR2 COL1A1 CLCA1 PER3 SNRPC WDR36 PALS2 PROCR NEK1 ACTL10 RAP1GAP CD163L1 MTRR KCTD17 ELOVL7 FUT2
SHKBP1 PFDN6 TRIP12 LRRC15 NAA15 HDAC11 SDS MCPH1 CTR9 TACSTD2 RBM19 GLUL P2RX5 PPP2CB KIDINS220 C1orf105 SELPLG PHTF2 SPRY1 TMEM150B DACT2 KCNE2 SFTA2 H1-1 TMC7
ITGA6 MPP3 FUNDC1 RNASET2 ST14 ZNF668 PHB2 WNK3 RSPO2 RFESD PPDPFL NOL3 TBP SLC13A2 TMEM9B SOAT2 NEURL1 CPA5 TMEM126A WRN NEGR1 BTBD6 PFDN5 MYRFL ZFP91
HUNK ANKRD27 BLTP3A CRYZ TNFAIP1 MLPH CSF1 C5orf47 ACTR5 TREML1 RAB39A COTL1 KIF4A MAB21L3 TNFRSF10C TMLHE AREG GLT8D2 NENF OR3A3 RPS15A IL31RA UROD RPS6KA6 KCNH3
ATF2 VAT1 TADA3 SH3KBP1 MACROH2A2 PTRH2 CGRRF1 ZUP1 MAP3K5 ORC4 ALPI NR1D2 NSA2 CHD3 DCUN1D5 PUDP TUBB2B NUP153 CD163 VSNL1 LCE1B GTF2H3 STAG3 HMX2 MAPK10
ATG4C ZNF217 USP6 ILK EHD2 GRIA3 ZFP69 DHX58 PDLIM2 SPATA2L CAV1 NUDT12 ATL3 SEMA6B VASN THUMPD2 TKTL1 DYNC2I1 GSTM3 CCDC137 EVA1B SPDYA TMEM39B ANAPC15 FAM135B
SCMH1 RAP1B RGS20 CPA2 AQP5 GINS4 KIAA0319L PIBF1 ZNF786 PRKAG2 CORO7 NFYA ZBED8 MANEA PLRG1 C2 ANXA2 GTPBP4 C2orf80 SUOX CYP11A1 GSTA1 ZFYVE26 PPP1R9A MRPS31
ADGRA3 MAP3K6 BIN3 SDR42E1 METTL27 NCR2 REEP6 SRSF3 ETV2 LONP2 CYP2F1 SPC24 IFI30 SPRING CYP4F2 ELANE SYT11 CCDC149 PDCD6 LIMK1 PTPN7 AGT TRAV6 PPIL2 TMTC3
ZC3H11D CHRNA7 ANKRD52 HAUS6 FBXL2 PSMA1 ZNF629 TTLL9 SLC52A2 RPS16 TRIM17 DLX3 TLK1 TMSB15B FGF1 EXOSC10 LILRA2 GABRA5 CEP76 EMX1 ACP1 ADCK1 NEU2 MCM5 NKX2-6
BCKDHA SLC25A51 ARMC1 TH BCL2A1 CCDC184 NUP62CL ICOS MEIKIN NAT14 KIAA0232 ZNF133 ECI1 ZFYVE28 C12orf42 TEC OGFRL1 CDV3 A3GALT2 SLC5A6 POLR1E C12orf71 LRRC34 MPPED2 CAT
SEMA4G ANKMY1 PIGK RGPD8 SSPN TICAM1 TMEM186 UAP1 RAD50 TPMT WBP4 BMPR1A AIMP2 ZNF69 BRIX1 CENPX JPH2 DDN AADACL3 UBAP2L MSRB3 MRPL39 FBXL15 VDR RETSAT
PCDHAC2 CLCN6 USP31 ART5 MPZL3 VMA22 ANKRD31 CHRNB4 RIC1 SP140 H2AC21 LASP1NB RPA1 TMEM132C CAPN7 RPS21 IFT38 ADISSP DNAH3 ZNF70 NUFIP2 PSAT1 MYLK3 DBN1 DONSON
MSL3 MAMDC4 ZNF460 DDX4 ADCK5 RBM12B PRRC2C CDH8 GLRB TBC1D20 TLCD3A ESAM PRKD1 SCYGR2 C16orf96 FCHSD1 INSL4 KCNN3 TP53I11 EIF3M TRIM65 OR1F1 IQCN SNX10 RCE1
OTUB1 SNX15 APOBEC3B SC5D CAPN11 TIGD3 KHDRBS2 NPY ZNF337 LRRC9 MKS1 TLN1 SERPINI1 FDX1 VPS13B SOX18 RPGRIP1 CCDC66 SEMA3A MAMSTR P2RX3 BLVRB ZBTB12 ZNF780B PCDHB9
NUDT14 MEGF11 GEMIN2 MYBPC1 ANAPC11 UBE2E1 CCDC32 OR5B2 DNAJC14 LOC102724594 ARSL FAM86B2 NDUFB11 U2AF1 ZNF326 SLC16A14 C17orf107 ZNF484 TMEM271 ZC3H12A PCDHGB4 L3MBTL3 IRS4 CCDC112 DNPH1
CACNG8 RBM48 STMND1 GPN2 NKX6-3 HNRNPUL2-BSCL2 USP8 CDR2 DPP4 NANOS1 MTCH1 HNRNPA0 MR1 TFAM COP1 CCDC144A TNFRSF1B CREG1 NAA35 TMEM35B AKR1B15 HAUS5 AFG2B CTNND2 TBX21
TICAM2 UBE4A PATZ1 VPS72 EIF5A CTBS FAM194C DUSP3 CCDC74A ELOF1 AHCY SPIN1 CLRN1 LSM5 PTCD3 CCDC78 OPN1SW ARMCX6 SH2D6 C14orf119 GRIN2D AKIRIN1 PTPN12 FAM9B IL2RB
GTF2H4 AAGAB CDYL2 TMEM98 IL19 MLF2 RBMS3 TPR DTX2 SPX SRPX SPNS3 CRYBG1 TNKS2 MIMS2 FAM163A FRY LRPAP1 SYNPO2 SLC16A2 PDZRN3 PDRG1 PSIP1 LRRC52 PYCR3
INTS2 GSAP FZD4 CWC15 TMEM121 FMNL1 ZC3H7A SEPTIN8 RNF216 NDUFB9 HTR7 GATA3 CALU CRYGS BEND6 TAS1R1 SERGEF MMD2 XPO4 FBXO5 KIFBP AMER2 C8orf34 QRICH1 HYAL2
CRK FPR1 GABRA3 DIRAS2 CIB1 DEGS2 ARPC1A APC NFKBIZ MCM8 BNIP2 DTX4 SHFL CDRT4 TAF9B ATP5F1B ZBTB22 COG7 YIF1A EFEMP1 TLE4 BMP2K PDGFC RNF7 VASP
FAM221B UCN2 SLC26A5 MED19 UCHL1 RNF130 PEX7 SLC2A14 CRACDL NFIL3 GIMAP5 SIM1 ASTL NCDN PRPF6 KLF15 ZDHHC13 CCL4 ANKRD26 TNRC6A MRPL15 MPHOSPH9 MLYCD STXBP6 YY1
MUC6 DCAF1 CHEK2 HAUS8 ZNF322 RBM6 DLG5 PTH1R STAC EFHB C5 RPP21 CCDC180 PNRC2 KCNC4 EIF3I ARL13B ZSCAN9 BAG2 CCDC148 ANXA9 SAMD14 PANK4 GLRA3 SPIRE2
OTULINL CRYGC SEM1 TANK OSM CXCL3 C6orf47 SMU1 ZNF652 DMD SBK2 OCRL KBTBD8 SLC66A1 SPG11 CASP9 WDR83OS BPTF HOXB1 HMGN1 FAR2 GOLGA3 TOP2B GGACT GALNT17
DRAM1 PFKFB2 PSMD13 SPATA20 MUC2 PREX2 VRK1 YARS2 PABIR1 TIAM2 TMEM160 DNAJC21 CDCP1 SLC25A6 CCN5 HPN KAZALD1 VIL1 TNNT1 TFIP11 MGST3 POLR2B RAX FAR1 CCDC7
TRIM4 BMERB1 RAB27A LAMTOR1 ATXN10 TFPI ANKFY1 ZNF571 NME4 IGLV1-44 ABHD4 SLC2A2 CEBPE FSTL5 FOXJ1 CHRAC1 PDCD1LG2 PDE7A LYN STK11 PLA2G4B ATP2B3 GRAP2 RUSC2 SHLD2
CLCN5 SEPTIN2 SLC41A3 TRPT1 CCDC28B ECHDC2 QTGAL GK5 NUP85 ZNF682 IMPG1 CDK12 WNT7B ARL14EP NEMP2 CLEC14A CETP DECR1 KRTAP7-1 WASHC2C C1S VWC2 IKBIP CTRB1 ERMP1
EHMT2 ATPAF1 THAP12 SLC7A6OS IGHV1-45 CASC3 PEBP1 ARHGEF40 ZC4H2 SEC22B TIMM9 SUPT4H1 H2BC15 CFAP61 SMIM8 SMARCA5 GABARAP MED25 CACNG7 MBNL2 PLCB4 ZNF623 APCDD1L EML2 ORAI2
CXorf38 CHTF18 CYP1A1 FBLN1 MTR ELK1 PDK2 TRAPPC11 IGLV1-40 AKAP13 AZIN2 VARS2 ANKRD40 SNX31 RBM42 FAM131C CCDC146 SH3BP5 CCDC172 ZSCAN1 CD82 LYPD6 SPATA32 VCP HELLS
NRXN1 VANGL1 LACTB2 ZNF80 XRCC5 PDGFB TAOK1 HDGF EEA1 CCR8 LARP6 TGFB1I1 DHCR24 DNAJB1 IGSF3 BMP3 PRR23E PSME2 CDC42SE1 THBS4 ZDHHC21 GPRASP1 GNPDA1 FBXW2 ABI3
MORC3 TM6SF1 MAFG DNM3 NOVA2 ACTN4 EIPR1 DNMBP CDH17 ZNF804B UPF2 RUNX1 LAMP3 CDC34 POLR3B KCNE3 S100A12 ERVK3-1 LARP1 WWOX ST20 ZNF222 LYG2 MCRIP2 SRBD1
CRCP STX5 DNAJC3 ACTRT3 RBM43 TMEM44 DCP2 SDHB GLI1 CIMAP3 COL26A1 MRPS26 MOB4 AMN1 SAMD4B PVR KIAA2013 PLXNA1 UCHL5 PAAF1 KIF2C ZEB2 TMEM45A SLC5A1 GPC1
AMBRA1 CFAP298-TCP10L ACAP1 BCOR SPOCD1 RAB4A YPEL3 ARX DEPDC1 EXOC2 DLAT AGPAT1 ADGRG1 ERCC6L2 RIIAD1 COL20A1 CYP26A1 FAM50B COA3 SBK1 DNAJB12 GFM2 BOLA3 SMC5 C5orf15
C8orf82 SNX20 TIMM10B AVPI1 SLC36A1 TSPAN16 IMPA1 SPNS1 ANXA4 WBP2 DPP7 TSPO ZBTB38 GPC5 FNDC9 NAA16 MT1E SNX14 FBXO30 PLSCR2 LSG1 CDK18 DUOX2 SLC9A2 C13orf46
KCNJ2 TLN2 SMARCD3 LRRC46 GPATCH3 ZIC5 POLA1 OAT SRCIN1 SELENOS LRRN3 MYO6 PTGES2 UBE2E2 SMG8 AMIGO3 MIEF2 CTCF ATP6V1E1 PITRM1 ANKRD13D SHISA3 NRAS GPR35 RPL12
RUNDC3A RYR1 RRM2 ING1 PRRT1 CDKL2 HSPBAP1 TOMM22 CHRNB2 RBM41 HMGA1 TMEM183A BCL9 CHRNG WDFY4 JPT1 LAT2 RAB3GAP1 DENND2B ARHGAP12 NAGLU SLC4A7 NOC3L TRIOBP CCNL2
CDK11A NTN4 STRADB BIN1 APIP SLC35A4 SLC26A11 ZNF853 RAP1GDS1 ACSM1 XCR1 GRIN2C CAMSAP3 C4BPA PCDH10 THUMPD1 DNM2 AKAP1 SGIP1 PRPH SYNGR4 DDHD1 PARP11 POLR2M UNC119B
LCN8 SH3GL1 LCMT1 BTAF1 NCAPD3 MAP2 C4orf36 SLC9A9 FAM171B MB OXNAD1 SRSF10 SGO1 DHX15 FKBP11 APOB TMEM208 SKA2 POLR3E RND3 ABCF2 GREB1 XKR6 MTMR8 PRLHR
CFDP1 LRFN4 TNFRSF10B DAB2 SNN ODAD2 PRPS1 TAAR6 LRRK1 INPP5B AFF2 CYFIP1 BCAT2 TMEM94 MRPS30 AARD GPER1 OTOS TFCP2L1 ACTR1B TINAG TMEM119 CCDC9 NBEAL1 TNC
OR2Z1 ZNF593 GOT1L1 BARD1 STK40 ANKRD46 PARPBP METTL25 FOXQ1 MYL2 TIMM17A WDR83 TMEM187 THOC6 C14orf39 ARMC7 LAS1L TRIM46 EPCAM ISG20L2 CCDC197 RGS4 RAB10 SPMIP6 ERICH6
HSD11B2 SOX30 BSCL2 NCOR2 EFNB1 ZNF888 ARHGAP15 SSC4D CTTNBP2 MAPRE3 ING3 PHF20L1 ST8SIA6 TARDBP PSMB11 MYH11 ARHGEF4 SMG5 P2RX4 ANO3 FNDC4 TMEM184B NYAP2 CISD1 GALP
EHD1 ADAMTS3 OR4K2 ATP5PO POLA2 LAMTOR4 NFATC2 RAB6B METAP1D RABGEF1 JMJD6 TASOR FAM110A EVI5 OLFM4 CDHR4 LGALS3 INMT-MINDY4 NBAS SUCO STEEP1 AACS SPATA31F3 PPM1M WDR81
TMEM115 APLN RBM17 GHSR TEKT1 PRSS51 ZNF280B RPS11 PRUNE2 EEF1E1-BLOC1S5 IGLV10-54 OR10AG1 CLTB TRAV5 TMEM26 SNAPC1 CMKLR2 PPP1CA LMNB1 CA8 KRIT1 EPPK1 TMEM14C KMT2E ETFB
SAC3D1 CLVS2 PI4K2B DTX3L CHCHD7 BMAL1 CORO2B GRK5 GORAB NR3C2 FAM110C CEP295NL ZNF408 H2AC25 FAM204A TEX19 DBT B3GAT1 CD3G HSD17B3 C5orf22 LPP ZSWIM7 IQCF6 ADRA1B
CBL BOC DNAH11 MED14 TMEM141 ABCA2 PRDM14 TMEM253 SSC5D BTBD2 COPS9 ACSS3 POGLUT2 KIAA1614 FOXK2 FAAH CPA3 CPNE4 HCN2 ATP6V0D2 NCAPG UNC13B DUSP15 ZNF527 PDZD7
TUBGCP5 NOL9 TTBK1 ZNF736 ECHDC3 CLCN7 PMVK CYP4F12 CHAF1A PAICS CFI PENK MAP2K1 GPR158 COMMD8 NAP1L4 CFAP73 EIF5 LARS1 BTF3 MX2 ESRRG RBSN DPPA2 RAPH1
DHRS4 SPRTN PDGFRB MTREX HPS1 SIRT4 SERPINF2 UGCG FOCAD SLIRP LDLRAD4 HTR1E EVPL EHMT1 CISH JAG2 CDC16 NCR3LG1 TULP2 ADAMTS5 IGHV2-5 AURKAIP1 SP3 SH3PXD2B TCEA1
LCE1A IPO5 STARD13 BRD2 TWNK LHX3 DHX36 PCDHB5 HSPB6 SRPX2 TRBV13 EPB41L1 RSF1 TENM2 NXPH1 ZBED1 FATE1 TRNAU1AP PPARG SNX4 TCF7 TBCEL RAB3GAP2 PPP4R3C ZNRF1
PNKP YIPF1 GOT1 CTTNBP2NL ROCK1 SLC35H1 RBMS2 RNF8 C11orf97 B3GALNT2 HACE1 COL25A1 PRKCG LOC645967 PRDM6 KY CERK POLL CPNE3 RNF5 ADAM8 SLC20A1 CLMN SLC35F1 FAAP100
PNPLA1 HSDL2 TALDO1 COX7A2L ZNF71 EXOC4 NIBAN1 SPAG4 UPK3BL1 TSPAN17 SPSB4 ACSL5 SLC6A6 PRSS27 RXRB TNFRSF11B TRA2A IL1RAPL2 ACOXL LAMTOR5 SLC12A9 SPOCK2 CHST14 MAGT1 C17orf75
XPNPEP3 CHRM1 DND1 IFT80 ACTR3C HTT SAXO4 RNF113A SLC35E4 C1QBP ADCK2 DCAF17 CYB5A C1orf21 TLE2 FNIP2 KCTD12 SLBP TUT4 MCM6 ITPKC CGGBP1 METAP2 ATP11C TMEM121B
TCN1 OBSCN-AS1 VSTM2L LLGL2 HARBI1 JAM3 RGS8 C14orf93 MINPP1 DOK7 C20orf141 NSL1 ST3GAL2 SMIM29 USPL1 PPP4R3B ABCF3 FRZB GH1 RPS26 SH3BGRL TRAK1 PTHLH RAPGEF5 UTP6
FOS ZNF454 RAVER1 TAF1A SPRYD3 SLC71A2 CDC42EP4 GPATCH1 SNX11 COPS3 FLT1 RRS1 ENDOV TRMT1 MATN3 INSIG1 PSG2 TIPE1 FXR2 MOBP MYO16 PARP6 OR51I2 HRH1 REST
LCE4A ZNF517 RAD17 ZNF846 NELFA CNNM1 MMD HSPA9 ERN1 ADCY7 RETNLB TMEM50B SLAMF7 KLHL13 PRPSAP2 LRRC75A RAB22A ZNF10 METTL18 TBC1D8 KRTDAP MEIS2 ROBO1 ZNF708 C1QTNF12
ITGA4 EXTL2 TUBA4B NOP56 SERAC1 RORA CCS NOP10 GRK2 INTS7 EYS ATP13A2 GABRQ DAPL1 ALDH2 DENND2C RASGRF1 ADA CYP7B1 WDR7 SPACDR PGBD5 BECN1 HSPA5 GASK1A
THAP5 SDK2 TMEM247 TNFSF9 PAPSS1 IER5 TRAJ24 SLC25A3 METTL17 SOBP RGS22 GATD1 POMK SLC25A39 SLFN12L TTC5 CPLX2 HELZ2 LIPH DSCR4 SYTL1 APTX AQP8 HSPB7 ZSCAN21
CEP128 DGKD CDKN2A LNPEP COX15 COIL YTHDF1 SLC14A1 SLC6A4 RNF138 CA14 PLSCR1 CAPRIN2 HPX PIGM ITLN2 NUP210 SLC25A10 LRFN5 TMEM60 ZBTB6 MARCHF6 TMEM18 HPCAL4 TPGS1
KLK9 CARMIL2 ZNF614 ZBED11 DRC5 RAD23A SYTL2 C1QTNF1 CD58 RNF44 HNRNPUL2 RNF146 RUNDC1 C21orf58 FBXL19 NEMF C16orf89 KRTAP10-3 TMEM242 PDE5A MASP1 DYM PRRT1B SLA CLDN16
PTCD1 SNCG PPP2R2A C1orf50 SLC9D1 RASSF6 PLXND1 ASCC1 ZCCHC14 GDPD5 PCDH18 R3HDM1 CNOT6 SLX9 MED9 MAG SLC2A10 BAIAP3 GPATCH4 IGSF21 MAPKAP1 TMEM147 TGM5 CYSTM1 TYSND1
TMEM63A UNC119 NAT10 CPA1 ZNF354A NXPH4 HDAC6 TAS2R41 SLC35E2A ATXN7L3 RPL11 SLF1 ECPAS PPFIA1 ZNF311 ZNF132 RAB11B NLRC3 POU5F1B STX7 KIF9 CIAO3 FAM237B IGSF22 PGK1
ATP9B IRF2BP1 LIMA1 OSCP1 C22orf23 PRELID1 PTDSS1 CEACAM1 CPSF4 SPATA33 ZBTB7B PCDHA8 C11orf42 NDUFA7 TNRC6B GABRR2 ARL11 DDX11 FAAP24 MAGI2 AIF1L AKR1C2 JPT2 RAMAC RPP14
DVL2 PI4KA EBF3 TRPC7 NTNG1 CABP5 MRO MYH10 TCHP MAPDA CRY1 SMAD3 UGT2B28 KCNA5 ACAD8 PDHB TMPRSS2 ZNF547 PRSS21 PWWP2A ARHGEF15 TP53INP2 METTL23 ZNF367 DYRK2
FAM114A1 MIF4GD IL7 PLPPR4 SP5 COLGALT1 RAPGEF3 BRF1 ATG5 PUS7 KPNA2 MERTK USP27X RUNX2 ADCY1 ABTB1 P2RY13 FBXW11 ZC3H11A STUB1 PCDHA13 C1orf94 BTK IGLV2-18 KIF13B
STRAP FAXDC2 RBM38 TET3 ASPH SPOUT1 EARS2 CD6 C9orf78 PGLYRP2 ANK3 CLIP1 COA4 MIR1915HG HS3ST4 GCHFR MKRN2OS SLC9A1 NEDD1 FURIN SCN4B COG2 CNTN5 PRKX KATNIP
ANTXR2 CBLN1 TLK2 PIGL ZNF738 MRPL37 PSMD11 AARS1 COMMD10 DUSP18 SPINT3 RIPOR1 ARMH3 BCAR1 SEC16A KRTAP10-6 GAP43 PHF11 PDSS1 FAM193A ARAP2 FAM3C ZCCHC17 ZNF565 ORMDL2
SASS6 PDK4 ATP5MF-PTCD1 BPIFB3 ARHGEF7 COX18 YLPM1 NCOA7 IGLV3-1 FOXP1 CETN2 EID1 DBR1 WNT2B TERT CHSY3 NWD2 ZPLD1 NPM3 PPP1R8 HSP90B1 DOCK3 HRCT1 ULK4 IL3RA
RTN4RL1 AADAT IGLV3-22 ADAMTSL1 BABAM2 SEC23IP WDR45 DAAM2 TRIM14 SCRIB PRDM9 ZBTB37 METTL14 SUGP1 BMP8A GRK6 OR6P1 GZF1 KCTD6 CABLES1 SCAPER GAN ARL2 MTNAP1 PSMC3
ZNF860 MRFAP1 CCDC38 ZNF251 IZUMO1 CRYAB CRTAP TSHR PRR4 PCOLCE TP53TG5 LATS1 RANBP6 VPS16 CERS5 WNT11 SRA1 NUP88 C4orf50 TG FMNL2 TRPS1 RNF141 EFCAB14 CFAP65
COL22A1 SMARCE1 BARHL1 BCL6 RDH10 RPS4X RARA SIGLEC9 ZFP30 MMP24OS DLD CPN2 GP1BB FBLL1 IRF1 ANKRD22 PTPRCAP SEMA4C TPCN1 RPP38 CLEC2B GLB1L ZNF512B TRGV1 HCFC1
OSBPL9 ATP6V0A4 ARHGEF37 DCLK3 FAM43A SLC39A11 KCTD3 FBXL5 RHPN1 TMEM198 LINGO1 ULK2 IFT88 ZNF788P FAM149A WWTR1 SLC22A11 ZFYVE19 NAPA ASPHD1 FAM120B BLM IL17RD MMUT EIF4E
ATP6V1C1 ZNF225 SCLT1 ZNF800 DMGDH CDC40 HEXIM1 SLC5A2 XYLB ACP6 GJB6 EGF FKBP5 TNFSF13 NIPSNAP1 UPK3A CCL4L1 TRAV10 RAB40B AXIN1 KDM5C CPAP USP7 SEBOX COPS7B
PDZK1 AK9 PITPNM2 OASL TRAV8-4 UBALD2 COPE H1-8 RIOX2 CISD2 RAB1A SFT2D1 MAP2K5 NCK1 MECR GRIK1 NAAA B3GNT5 RPL17 EMG1 ANKRD1 ABHD2 ACTN1 TMEM139 NRBP1
AHNAK2 UBE2D1 GABRA6 PIK3C2A KLHL33 PDCD6IP ZNF653 SLC35A2 SGPP1 SEC22C PTPRF PNPT1 LUC7L3 FOSL2 SPAG1 BCAS1 HLA-DMB WDR87 MBIP FAM32A CYB561 CYP4V2 NES FGF9 SDHAF4
ZNF606 TSLIG3A FMN1 GATAD2B MUC5B MAGOHB MED28 RERGL SUMO3 FOXM1 NETO1 CPNE5 ZNF12 RMND5A BHMT DDAH1 DMTF1 LPAR1 PDCD2L PHC1 PRKDC GNB2 CDKL1 LPAR5 SEMA3G
NPRL3 NFX1 DRGX PLEKHA5 CDK10 CLNK POLE IRAG1 KRTAP3-1 PIP4K2B UNKL PTCD2 GPN1 FGF20 DNAAF8 IFNA6 RABL6 DSP HNRNPF ASPM SIVA1 DNA2 CDKN3 CSTF2T SMAD9
FUT5 SLC49A4 CSRNP3 COPG2 SAP30BP SMIM7 NUTM1 CCR3 SLC25A29 HMBOX1 ZDHHC22 TRIM37 FAM114A2 KCNA4 PPP1R12A PALB2 KLK8 CABLES2 APBA3 COQ9 SKIDA1 MANBA RPL29 THBS3 CSMD2
ZNF397 TSACC FHIT ZNF630 SEPHS1 SPTLC2 SSBP3 GSG1L IBA57 TRGV8 SMARCD1 ADGRG7 IER3IP1 CD5 NUP93 USP19 STAP2 C15orf40 KLHL7 ISCA1 CCDC43 ATP6V0B ARHGAP18 GSN RNASE11
VAMP2 YPEL1 DHRS3 FCN1 KANSL1 ATL1 PIGA ZNF771 PTRH1 TTC33 TGFBR2 ENTPD8 NOX5 ABHD6 GFRA4 MAP4K1 GABRB2 GNPTG TMEM64 NQO2 VAMP8 USP25 STRN HNRNPR DPYSL3
AK8 CXXC1 EPHA4 DKC1 RAB4B KCNH8 RTL10 GSK3A RTL1 ZNF555 NEK3 LANCL2 TRAPPC6B MAP2K3 TRBV14 TP53BP1 ALDH8A1 TCEAL7 BTBD18 COX7B APOBR BRD10 PRR23C PCDHA2 REEP3
BICDL1 PSMB10 TEX22 CCDC171 COG1 GMPR TCTA ITGAV CEMIP2 ZNF566 ZFAND1 ARFGAP1 ZC3H4 MUC12 RPL17-C18orf32 USP28 APPL1 TNFRSF21 GPC2 CASTOR3P TYRP1 FGD2 TMEM213 GPM6A LDHA
EEF1AKMT4-ECE2 DUSP11 GALT CC2D1B SLC25A53 FCHO1 GRM4 CHI3L2 NINJ1 RXRG UNC5B HES1 ZSWIM1 IFT52 ALG8 LGALS1 PLEKHM3 SLC17A8 DDX19B OSBPL1A RHNO1 S100A14 RNASEH2A CLDN11 CCDC110
BTNL9 ASS1 TBC1D30 STON1 ANKS1B ZNF335 GLTP ARNT PLIN1 EIF4A2 GPALPP1 PLTP GMPPB SPEN CCDC159 DRC2 EVL SYNJ1 RAB42 EIF2B1 APOBEC3A TXNDC11 MRAS DLGAP1 NDUFAF8
SLC4A2 TXNRD1 SLC44A3 MARCHF8 LMF1 RAB11A MRPS2 IRS2 TMEM126B BANK1 ENTHD1 TVP23C TAMM41 MAPK11 COL8A2 CIITA TRAPPC2 RNGTT ID3 TIMMDC1 AFDN TSPAN32 DLX1 ZFP1 SH3BGRL2
BTBD19 CCDC107 NIFK BCLAF3 DAZAP2 PHF2 DDX60L EIF6 SUN5 PCBD2 SIN3B RBM34 MAP3K13 ACVR1B DNAH8 LNPK SEZ6L2 ZNF671 BMS1 ZFP41 ANXA5 GPT GLIPR2 DRD4 APCS
CENPT CDK4 NECTIN4 VANGL2 ANXA2R WSB2 MFRP SYDE2 PLOD2 ECH1 KRR1 ATP13A3 OSGEPL1 ANGPTL4 CPAMD8 HCN1 KCNH6 SF3B4 SLC12A2 UGT2B17 ADGRF2P CNGA3 LEMD2 TET1 TRAF4
SUCLG1 TTLL11 COMMD3-BMI1 ZNF232 TAF7 RAC1 RNF220 OTOG CHAC1 NDOR1 SUPT3H ZNF230 ZNF594 FILIP1L GAD2 ENO1 RGS3 EIF4A1 DBNDD1 TIMCC KRT86 UGT1A1 SLC18B1 TRAPPC6A PPFIA4
IRX6 CDH5 VPS18 TMEM273 ERO1A ZNF302 VPS13A MADD ZNF189 EPN1 DLX5 TUBG1 CNST SKOR2 MBD1 THSD7B MME CUL9 HCN4 IST1 PDXP ATF1 HERC1 IRX4 PFAS
ACOX1 AFMID TIMM29 BECN2 CEP83 PRSS57 GNRH1 TMEFF1 PDZD11 MED15 REXO1 PPT2 TBXA2R GAPVD1 MTRNR2L12 TRBV5-5 FSTL4 SPMIP2 APBB3 CREB1 QNG1 FUT7 NEXN WDR11 CRIPAK
ZCCHC8 MAGEF1 HJURP GAB4 APOBEC3C CWC27 TULP4 EXOSC6 MKNK1 CMTM8 CCHCR1 LHPP SYT13 SRR CCDC150 SACK1G NDUFA1 ANKHD1-EIF4EBP3 EIF2D STAMBP TMX4 MAB21L2 DEFB1 CEP95 AP2S1
APBA1 ARMCX5 MBNL1 GRIN2A PRTFDC1 DDX56 ARL10 ZNG1A CYP4F22 PTPN20 RASA1 TSC1 YTHDF3 SGCZ STEAP4 PRPF38A NAT9 PDGFA NOA1 LNX2 SNX1 TMEM234 ELF2 NUP188 SIRPB2
DENND2D MRPL53 DNHD1 NRP1 STYK1 NOL8 WDR35 GTSE1 NEUROG1 DRD3 H2BC4 LPIN1 VEGFB AARS2 ARHGEF6 SLC4A9 CENPH LAP3 ALDH3B2 RAD54B FBXO8 HPSE SLC25A27 ATP5F1A TMEM267
NLRP3 CYP39A1 GNG3 ACTA2 HDGFL1 ZNF680 FANCM NDUFAF5 ANO10 PPHLN1 TADA1 KLHL8 KCTD5 CHMP1B TAGLN UPK3B COX8A L3MBTL4 ENTPD3 TRAK2 GPR149 PSMD6 COL4A1 TIE1 AP2B1
NRIP1 NDRG4 PARS2 GTF2IRD2B PODN MRPL18 GJA3 RNF187 FH CHMP1A FBXO45 CARINH LSR BRCA1 ABLIM1 C19orf47 SNAI1 ZNF787 ERGIC2 CSAD NQO1 AQP7 PIK3R3 EBF2 FOLR1
ARHGAP20 TGDS ATXN7 TMOD3 PLAAT3 TMEM41A CFAP44 PHACTR4 FRYL ZFP14 SRSF7 TUBGCP4 SON MAVS SNAP47 HSP90AB1 SMG7 NLRP1 KHDC3L AQP9 CHRNA4 PPP3R1 DDX1 IFT74 MND1
SNRNP25 CD19 EIF3D CSNK2B PIAS3 LAMB1 GLCE HAVCR2 ZMAT3 ARMCX3 LOXL3 SLX4 PLEKHF2 TSSC4 TELO2 GABBR2 CACNA1D UBXN10 SPOP PLAT SRCAP SH3TC2 PPID CIRSR ESCO2
TAF12 SRRM4 MXD1 ELL3 FAM76A UBALD1 CUL2 PPP1R14B RACK1 MPP7 DPH3 NUMBL PILRA HOOK2 DHRS12 TNFRSF10D FTSJ3 SEMA3B CRBN PPM1K ARHGAP26 GDPD1 CAP1 LRRC41 SIGLEC14
OSER1 RCN2 UQCRQ MORN4 SVIL RNASEH1 SND1 LRIT3 CCDC87 WSCD1 SLC17A5 ZC3HAV1 GJC3 RAB29 ASAP3 PREPL PLEKHG7 ARHGAP11A ASXL1 NEK6 FUT3 SUPT6H ZNF181 PARD3 MARVELD1
C7 COG6 TSPAN6 NDUFC2 FOSB LTO1 MARCHF4 GSG1 ZNF808 NKAIN3 RPL36AL SMTN CATSPER4 LOC400499 USP3 AMIGO2 LZTS3 TOMM7 TMEM86A RSAD1 STK3 CEBPZOS MTURN SSTR3 PHLDB1
NEDD4L C1QTNF5 LRRC14B CD9 CWC22 ZFPM2 MAST3 EDEM2 DHRS13 GRK4 VEZT ZMAT2 LACC1 TAGLN2 RYR3 SLC12A8 CEP250 PRPF39 PTER C11orf91 ZMYND19 SMARCB1 SLC6A11 DGKH ZNF703
EDEM3 NBPF11 DEF6 RUNDC3B RAB27B FBXL22 MSLNL PON2 CNOT7 PNP CTH TM4SF5 STIMATE RCOR2 FTCD KCNMA1 SLC20A2 TMEM9 ATP6AP1 DNTTIP2 PKN2 RBPJ RAMP1 GSTM1 ZNF862
ACD PEBP4 MYOM2 RFX5 ZCRB1 SNRNP70 CRAT SCN8A MON1A UMPS FNTB ETV1 GIPR FHL3 MVK SAMD13 FOXD3 ANKRD40CL ZNF705A DPY30 PDGFRA JAK2 ADORA2A RASSF7 WDR48
CAMK1D DHPS SYNM GPR75 PTGR1 RHOG MCUB PCGF3 NACAD TMEM14A MSANTD1 CARD8 MASP2 ZNF212 PGRMC1 CENPF QTRT2 UBXN4 PHF5A CST9L GGT1 CDC14A CR1 KLHL22 VWDE
LGI1 BRPF3 GAPDH KATNA1 RNF224 HECW1 RWDD4 KIF6 LSM7 EXOC7 C17orf58 MCOLN1 SCAMP4 ANKRD9 EMC2 TRABD2A UBE3D PEX5 NICN1 PPIC TMEM120B ODF4 PRDM10 RANBP2 SPATA18
ANKRD62 ORAI3 ERP44 TAB1 COL24A1 NTAN1 C8B CACNA1H MRE11 STX17 CDX4 SUPT16H TEAD3 TAGAP PSG11 SDF2L1 CELF4 GNA13 RGL2 CENPK ANKRD33B CNKSR3 CALCB ARLN METTL16
ZNF563 C1GALT1C1 COL5A1 PAMR1 PLEKHG5 LRRC40 COQ3 CASP14 FCGR2B VPS4A RASA3 KCNA3 RBM7 HIPK2 CHRM5 PPP6R1 KLC4 GBP7 PARP12 TOX2 BZW1 GCKR MT-ND4 VTI1A AFF1
HIF3A RPS13 GPIHBP1 SGO2 TBX3 ZNF804A AMOTL2 CCDC80 GLUD1 PTCHD1 TEX47 ERCC6L DDR2 SOST SEC24D CACNA1A C2orf76 LY75 SYTL3 APP SLCO4C1 EEF1A2 ATM RPL15 SRSF12
YJU2 SOX21 CRELD1 TRABD2B ANKRD16 SPACA6 GTF2A1 LEPROTL1 GAB2 SCFD1 SDC4 SURF2 SLC35A1 TSPAN19 EIF2AK4 RETREG3 ARHGAP42 HTRA4 PSAP CTSB EPHA2 SCGN ZC3H12C DCTD HOXB6
SLC40A1 MANEAL BLTP3B PPP1R3G TLNRD1 FAM241A EFCAB13 ARL2BP ABCA4 ZNF750 TAOK3 TMED6 DQX1 NUF2 TPBGL PCDHGA9 QPCTL SLC25A36 CLIP4 ACTL8 RIF1 MUCL3 PXYLP1 NOPCHAP1 POM121
ADAMTS1 SFN ESS2 FAXC SIL1 SNTG1 NCKAP1 TLCD2 CXCL8 NDUFA13 TMEM62 CPNE2 FGF11 SIGLECL1 ZNF267 AP4E1 TESK1 PEX2 PLD2 NHLRC3 RNF135 TFG ZNF106 MCF2 ACKR1
AP3S1 RER1 SLC15A3 LINGO4 ZNF570 RRP12 PAPOLG CYC1 TSKS CYP4X1 ETS2 CTNND1 CDCP2 PIERCE1 UFD1 SLC35D4 SLC16A3 TMEM35A RTN4RL2 KIAA0586 CHMP6 GATC CCDC25 C4orf46 EGFL8
ZMYND10 RRP1 N4BP2 SYPL2 SLC6A1 TRIM22 PARP3 GULP1 ORC2 LENEP GPR155 ABR PGAP3 BRD4 TGIF1 RNF168 SLC44A2 ESD SIRT3 JRKL MCC NEURL1B MTM1 USP21 PTK7
WDR18 TRMU TBC1D25 CRYBA2 STXBP1 SMC3 CARD9 ACAD11 CENPS-CORT NSD3 MADCAM1 SERPINB5 ZNF654 CHN1 KRTAP19-6 UBOX5 ANP32A MID2 MAST4 ZNF670-ZNF695 MBOAT7 TMIE GPAM MAGI3 CT45A10
LTBR PXDN ANKRD34B CSTF2 GEMIN7 SIAE SAG RIBC2 ZNRF3 CCR5 ZNF567 RPS25 TTLL3 METTL2A OCLN TAF6L RABIF FOXH1 SIRAL1 RASL11A KCTD16 C19orf53 SLC4A11 ANXA7 VPS33B
CHRDL2 TOR1B NETO2 PHF21B LAPTM4B STK11IP NFKBIB DOCK5 ZNF827 ADPRM GPR68 MYO18B SPAG16 EFR3B B3GNT9 RLIM GPATCH2L PPP1R16A VPS9D1 ASTN1 NAP1L3 PDE8B PID1 ADAM11 CRTC1
ELL2 EPB41L4B DRD1 RTN3 FJX1 HABP4 RNF31 PRKAR1B BTD ANKRD7 MRPS34 ABCC11 CACNA1C CD8A OCEL1 ZNF524 SCG3 IPO8 DNAAF4 C8orf48 KMO DEFB115 MED17 NUP43 SLC31A1
SPTBN5 NDUFA8 HAND1 ZNF783 TRAV25 ZKSCAN3 C1orf35 UQCR10 LRRC8A TUBA1C GMEB1 SLC6A19 GLYATL2 TRIP10 TASP1 ILRUN NACC2 SACK1B GH2 RECQL5 RHBDL2 ATG9B ATP5MC1 GRIP1 INHBE
ALG11 ARL15 CDC14B GPR108 FAM228B ACOT8 NAGPA PARD6G KIF21A MICOS10-NBL1 HS3ST2 RHOV NEK10 PUF60 MYADM ZFR RAPGEF6 ABHD13 MANBAL ITGB3 PLPP1 POMP GID8 IQCM PCDHGB6
COPB2 SLC25A17 POPDC1 ZNF7 RBPMS2 RAB11FIP1 NOD2 SMAGP MAPRE2 DTNA SLC25A25 SYT6 TPP1 DDX3Y PTPN23 SMPD4 OPN4 DRAM2 SDR39U1 LRRC57 HPS5 PC LXN EHBP1L1 FOXA2
GANC ISY1 SCLY CSE1L XBP1 H2AC6 SACK1D B3GNT3 LSM11 MARCHF2 DISP1 PURA TTPAL OVGP1 CTDSPL2 GBX1 ZNF586 ZNF26 VNN3P RNFT1 IRGQ LIN37 PATJ PHF24 ATOH1
TKTL2 CUX1 MRPL52 NLK CNTNAP4 PKDCC ACAP3 OR1A1 MRPL49 MKRN2 H2AX SGPL1 CALD1 STARD3 N4BP2L2 UBE3C TRAF3IP3 QSOX2 ACAA1 LGI3 ZNF695 COA7 ALG1 ACACA MAP4
MFSD6L EXOC6 TFDP2 SMURF1 PGLYRP3 STOM MED26 CCDC61 SLC30A7 SNX2 PCDHGA7 HHIP RASAL1 RAD23B NBR1 SELENOO RECQL JMJD8 MARS2 STK24 SLC39A4 MTHFD2L ITM2B FIGNL1 MAPK8IP1
USP54 BABAM1 FAM217B NLRP11 GMFG G2E3 ZKSCAN4 POLR3G SLFN13 RNLS GPM6B SPPL2B CD99L2 UTS2B PDZRN4 PLPP7 KRTAP5-10 RBM47 EFL1 KIAA1143 FBXO2 DOK1 FUT9 SIX3 RIC8B
PEX11G SYCE2 TLR2 ULBP1 DIRAS1 PHOX2A B3GNT8 SLC7A6 VTA1 MRPL14 CILP2 COBL KDR THAP7 PDK3 SEZ6 OTX1 AVIL CD22 TEX101 BRCC3 MYO7A SOCS3 ZBBX ANKRD13C
CSHL1 SPATA16 DEXI TBC1D2B CCT5 HDHD2 BICD1 GNAT2 MOGAT1 FBXO22 UGT2A3 ATF7IP2 ABRAXAS1 DYNC2I2 NAXE ALDH7A1 TRAPPC3 SLC5A9 DHDH TP53I3 CABIN1 KANSL3 PSTK INO80E CEP170B
CEBPD RPS2 EID2B GALNT18 VAV2 MRPS24 GABRA1 MARK2 SNRPA1 PELI3 CD55 CD3E CDKN2AIP PLBD1 LEMD1 IL4I1 SLC25A33 COPG1 KCNJ3 USP13 ZSCAN30 CHRNA9 TM4SF20 ZNF687 ZNF513
ACSL6 PLA2G4C CFD RBMXL1 KBTBD2 RPUSD3 LGALS9 VCPIP1 BRICD5 WAPL TTC3 WDPCP IL27RA CDH23 BRK1 DYNAP PCSK5 DCUN1D2 MREG NDUFA2 LTBP2 BMP2 LRP1 MORN3 VARS1
TMEM106C TSPAN15 ISCU OLA1 AASDHPPT CLCF1 SPRR4 ARMC8 DYNLT2B RPS15 SLC68A1 B3GNT4 EPO TPTE DLL1 FHDC1 GDA POU4F2 PPM1L EPS15 UBR3 NHLH2 DDX18 PRR34 ZNF641
DUSP13B SEC14L6 CCDC62 TOMM20 NFASC TMED4 DDX39B ZCWPW2 HOXA2 ARHGAP39 ORC6 STAT2 SEPTIN10 ATP5F1C POU6F2 CSKMT PCM1 ARHGAP17 VPS26C AKR1C4 SLC22A15 ITGB5 LRRC37B KCNK3 CDS2
HACD2 ZNHIT1 IMPA2 SAMHD1 PRCP IL20 TFEB ANGEL1 LILRA1 RPL3 KXD1 ADAMTS8 HOXC5 APPBP2 NARF GMFB PTBP1 DERL1 PARVB TBCE PTPRD R3HCC1 TRPV2 FANCL PRSS23
EIF2S1 GLIS2 DTX1 EID3 DEUP1 H2AC18 DCXR GCSH RPS24 CEBPG UBLCP1 STAT6 SPATA6 VIPAS39 FPR2 SULT1A1 METTL15 CXADR TRAF6 GIT1 MACC1 HTR1B SNX32 MIPEP TMEM138
OCIAD2 TENM4 CSNK1G3 GCAT CASP6 ZNF669 ZNF585B AGR2 PLXNA2 MAMDC2 KDM3B VILL PDIA5 SLC38A1 CPS1 HOMER3 HMGN5 RPS10 RTRAF PLAAT5 AOPEP RPL8 CDK2AP1 GM2A ZNF365
EPC1 KLHL25 ARIH2 MIA2 CAD NRN1L KCP S100A13 MYOF CHRNE METTL1 RPS23 C18orf21 WWP1 ZNF468 ADAM12 SMCR8 PUM2 H3-5 NRCAM IFT25 ZNF260 SUPT20H ADNP2 CSNK2A2
PROKR1 DMPK PCDHB12 XKR7 SOD2 SSTR1 NME2 SFI1 CAMK1G APOOL EGFLAM NDE1 PKP4 CNOT1 RASGRP4 OAS2 ZNF264 CMTR1 RIOK1 LRRC25 ATP5ME SNX33 EMC4 IDS B4GALT1
DET1 HPR GP1BA MTG1 NAE1 PTCHD4 MMP15 IRF3 NSDHL SPATA12 TCAP CMPK1 FARSA FBXO27 ZNF20 CLIC3 MRPS23 NSUN5 BOK PHF8 RRP8 ABCB6 MT-ND4L RAPSN CCT8
EXOC1L ZNF107 PPP1CC UTP11 ITGA5 TRAPPC13 KCNJ12 ADM2 LAPTM4A HIBADH PTK6 NOP53 ERAP2 CCT6A DDI2 NAPRT ZNF813 EBNA1BP2 OR1I1 TNFSF13B IFI27L2 SCML2 CYBRD1 COL27A1 LDLRAD1
WNT3 ITGA8 RPL32 LCN15 TAL1 ACOX2 SCAF1 UTP4 H6PD NFKB1 CD209 DDX50 SSRP1 NUDCD3 CA1 PRNT MT1F CD53 PIN4 DTHD1 CFL1 METTL6 ATP5MK MCM7 KANTR
DYRK1B NMRAL1 ATPSCKMT SLC10A1 KCNH5 LRPPRC SCIN NUAK2 FAM13A GET4 STIMATE-MUSTN1 TESMIN ABCG5 GASK1B CGB7 RUFY4 SARS1 ASB6 TRGJ1 SLC36A2 DMAC2 SMC1A SZRD1 EIF4H NUFIP1
KLC1 ABCC12 GPR137 BICDL2 KLF11 TP63 FBXO32 GPS2 WIPF3 MRPL44 NAPEPLD TBXAS1 ELF4 ARL16 VPS37D PHETA2 EVX1 CT45A1 TNNC2 KRABD3 TLE7 EIF1 HMCN1 GPD1 LRRC8C
PTAFR GDF1 DCTN6 ITCH MPC1L TIPRL GEMIN8 NOB1 PRKAR2A AP1AR CSNK1E SRP54 LRRC24 DOCK9 S1PR2 CACNG2 ADAMTS9 CASP7 MYOM3 FOXK1 CCL8 LRRC47 H4C7 PNRC1 CTNNB1
PLD6 HOATZ ZNF560 NRBF2 ANKRD34A SLC9A6 GPR173 BCL7A KCNG4 ST8SIA2 HS2ST1 ACIN1 MAST1 FAM227A HAS3 ELMOD2 NXPE2 PPP3CC RASSF2 TM9SF3 SPATA31F1 IGFBP4 ARB2A NAA50 TREX2
ADAM28 TMEM86B LRRFIP2 KLHL11 SHMT1 AGO2 RETREG1 VPS45 ADPRH ABCD3 CHCHD10 CCDC82 OMG MDGA1 ETFRF1 FAM171A2 ZKSCAN7 PRR5L SEC14L2 NPC1 SLC39A12 RCSD1 AKR1C3 SNRPF TMEM108
TOR3A KMT5A PABPC1 SLC47A1 ANKRD20A3P STXBP3 OFD1 HPCA ZNF174 STARD3NL BEGAIN RPAP3 DNAH12 CALM3 CFAP43 NSUN3 CRB2 TSC22D1 CASQ2 WFS1 ZNF580 SLC16A11 BAZ2B RAB31 RNF181
PRSS8 ASAP1 PRRG2 PRPSAP1 DHX34 DNASE2 RBM20 DNAH10 SYP ZNF628 NANOS2 SAGE1 SBNO1 UFSP1 SPOCK1 WDR3 CRIP3 HIGD1B TRIM23 OSBPL7 TOMM34 PSTPIP2 MCTS1 SGPP2 PIGS
CELF5 FAM133B PRDM8 RIPK4 ZNHIT2 RILP DTNBP1 SFTPA2 FREM1 SALL1 EEIG1 TCEAL9 PICALM NGLY1 DTNB DOC2A MROH7 RPL28 HERC6 SPRED2 TRAV26-2 LRRC3B PFDN1 PLEKHM2 PRKAR2B
PTP4A1 SPATC1L FOXD1 B3GALT2 PHLDB3 NR1H3 RIOX1 YAF2 GRM5 SAR1B KLF6 SYN3 ABHD16A PKP1 LMTK1 ILDR1 SYPL1 DOK5 KIF5B TMEM181 ADAM23 NIM1K KLHL32 PLCXD1 MYL12B
GRIK3 TMEM131L PLXNC1 ZNF296 EEF1G TRADD SNRNP48 VPREB1 ZDHHC16 PIANP ST3GAL4 PCSK1N USP6NL RARS2 IFI16 PRDX3 PSMA7 CBX3 SNRPE FILIP1 PIDD1 XDH CEP290 SMIM10 C1QL3
C2CD3 LAMC3 SECISBP2L CKLF-CMTM1 RHOD GSTZ1 KHDRBS3 CEP135 PRSS22 TRIP4 C1QL1 SLC16A8 PTRHD1 TM2D1 RMP64 MEF2C ALDH3A1 LMLN PCDH9 PTGES3L RABL2B BACE1 C2CD4A CD44 ST13
NDRG3 PRUNE1 GALNT7 TRAJ52 ARV1 ZGRF1 SYT10 GNAT1 TTC7A SYNJ2BP NIT1 ADRB1 TMEM80 FMO4 SULT1A2 ZMYND15 ZNF256 PIK3AP1 NLRP4 CEND1 TMEM171 PHYHIPL SARDH ZNF700 C2orf72
CBLC ZNF334 NKAIN4 WDR64 PHOSPHO2 AXDND1 DEPDC5 FOSL1 TSPAN11 KIRREL2 TYMP MPV17L2 H1-0 ZYG11A FXYD7 GOLGA7 JCAD C15orf61 TRPC1 LARP4 HCLS1 ECM1 NUDC RASSF4 SMAP2
FBXO46 AGO3 HMOX2 NMNAT3 NOMO2 SP9 RAB19 CCSER1 PSKH2 ORC1 CCDC39 COLEC12 CRADD FHL1 IFNGR2 FBXL14 SLC38A4 SLC41A1 GFOD1 IFT22 LOXL2 SLC39A14 MAPK1 HFM1 KIF20B
SIAH3 UQCC5 EML3 SHC1 CTNNBL1 FGFR4 TTC39A CXCR6 TNFAIP6 FGFBP1 ZNF396 TRAFD1 TPRA1 PCID2 CEP162 CTSL TRPV1 IGF2 IFITM10 TIPARP CHAF1B SULT2B1 UBE2D3 EFHC2 SESTD1
ZNF93 CCDC50 ATP23 NEK5 CTHRC1 CEP89 MAT1A ARHGEF2 SRGAP2
